Organism: Gallus gallus
Source: Gene Ontology annotations
Aspect: biological process
Evidence codes: IEA electronic annotation; ISS sequence or structural similarity

Genes annotated directly (2):
- A0A8V0XAB0: involved in, IEA
- ING4 (inhibitor of growth family member 4): involved in, IEA; ISS

GO term: DNA replication-dependent chromatin disassembly
The disruption of nucleosomes during DNA replication to allow the replication machinery to access the DNA.
Identifier: GO:0140889
Parent terms: is a chromatin organization
